# HESX1 (HESX homeobox 1)

Organism: Homo sapiens
Source: ChEA3 tissue library, fibroblast
Content: genes co-expressed with the factor in samples of this tissue

Co-expressed genes (300):
ANKRD18CP, PAICSP7, CCM2L, TERF1, FGF19, HHLA1, SCG3, ANKRD20A11P, L1TD1, TCF15, LARP7, RP11-486M3.3, ANKRD34B, UCMA, ABHD12B, ZNF204P, CLN8, CRIP3, RIT2, ASB12, DLEU7, CRYGD, NMRK2, SINHCAF, CRIPTO,
RPL39L, VASH2, MYCN, HRH3, CAMKV, PTPN6, RP11-131K17.1, USP44, WDR49, TSTD1, PPP1R1A, SEMG1, MT1H, OR5H8, GAL3ST3, PSIP1, KDF1, PRM1, C6orf118, TAFA4, HAUS6P2, CRABP1, CXADR, CTD-2537I9.19, UTF1,
CXorf65, CALB1, NMU, POLR3G, CBLC, DCAF12L1, AASS, RP11-272M24.2, NUDT10, MAT1A, RP11-393K19.1, CNMD, EPPIN-WFDC6, RBM47, RP11-83M16.4, MAL2, OR2AT2P, FXYD7, MTND2P30, EPCAM, RP11-428L21.2, AP1M2, H3-3A, SALL4, RP1-13D10.2,
RP11-151G12.2, FABP5, SBK1, LIN28A, KLKB1, OVOL2, SIT1, OR52B6, SYT6, NASP, RP11-240B13.2, RP11-166N6.1, SETP11, PIF1, MAP7, JADE1, ZDHHC19, FLVCR1, ZIC2, KLHL23, RBM11, SEPHS1, DAZL, MARCKSL1, CRIP1P4,
CRYGEP, HOOK1, PIM2, RP1-127B20.4, FAM169A, IGF2BP1, AP000362.1, ZSCAN10, RP1-13D10.3, SLC26A9, SNRPN, TPTEP1, ABRACL, ESPNP, NKX1-2, HMGN3, RP11-482L11.1, SYT3, CD24, IQGAP2, GLDC, CBX2, HTR2C, CCDC88C, AIF1L,
KRTCAP3, RP5-1049N15.2, JARID2, TMEM125, CPO, DNMT3B, CLPSL1, TENT5B, KNOP1, WNK2, GRIP1, PHC1, MAPK4, NKAIN3, JPH1, APELA, ESRP1, MTND3P1, STK26, GCNT2, USP28, PRKCG, DMRTC1B, VN1R78P, KCNQ2,
BEND4, CRYGFP, SET, RP11-91J3.1, TNNI3, N4BP3, RP4-743O11.1, KIF21B, OR8B1P, TRIM71, RP11-216F5.1, FGFR2, RP11-588H23.5, KATNBL1P2, ZFP42, DEFB115, VRTN, GTF3AP5, MCRIP2P1, MTND6P13, FHDC1, OR6V1, RP11-508N12.3, PCDHA12, RP11-602M11.4,
RNF44, LRRC3B, RP11-627K11.3, SALL2, HSD11B2, RP11-640N20.6, GPR27, HOMER1, MARK1, PHF21B, SEMA6A, FOXD3, SLC16A1, UGP2, PROKR2, KCNA10, SPTSSB, RP5-862P8.2, SULT4A1, DEPDC1B, RYR2, RESF1, RP11-895M11.2, TUBB2B, MRPS35P3,
SLC7A3, NLRP7, CBS, LIN28B, PRR36, SYCP2L, SMPDL3B, TC2N, C13orf42, LSR, OR14A2, VWDE, RP5-884C9.3, EPB41L4B, LRRN1, TRDN, LARGE2, HSPE1, YBX2, PLEKHG4B, KLHDC8A, KCNG3, ANO9, CYYR1, F11R,
GABRB3, NAP1L2, WNK3, CLDN7, HMGB3, GH2, LHFPL4, PARP1, PLP1, MTA3, LCK, UNG, UGT3A2, RHPN1, COBL, TUNAR, P2RY1, LRATD2, PALM3, RIMS4, GAL, IGSF1, LRAT, WNT3A, CHST8,
GRID2, CARD11, NAP1L3, KCNK5, CECR2, TTC9, GRIK5, PDZD4, PKIB, DENND1C, STRBP, MSANTD3-TMEFF1, FRAT2, SEMA4D, HELLS, AC007875.2, UNC13A, FGFBP3, NSUN7, HDAC2, RP11-44F21.4, DSCC1, CLDN6, ZNF202, RP11-579O24.1,
BNIP3P4, ALPL, PRKCQ, RCOR2, RPS6KA1, GRB7, EPHX3, SOX2, ZIC3, GPRC6A, FGFR4, JPH4, ZNF738, ACVR2B, EPHA1, NKAIN1, RCC2, CRMP1, LHFPL1, SORL1, TJP3, IGDCC3, HPN, PRSS8, RAB3C
